Set: regulation of protein catabolic process (GO:0042176)
Species: Caenorhabditis elegans
Database: WormEnrichr library GO Biological Process AutoRIF Predicted zscore
Set type: genes predicted for the term from their co-expression with genes already linked to it

Genes (200):
aat-5, abts-3, aex-3, aexr-3, amt-3, apt-9, arcp-1, arrd-6, bug-1, C03H5.6, cab-1, cah-6, cal-4, camt-1, cdka-1, cest-19, cfi-1, cha-1, che-7, cho-1, ckk-1, ckr-2, clh-2, clip-1, cmk-1,
cpna-5, daf-37, daf-5, dgk-1, dgk-3, dgk-5, DH11.5, dkf-2, dmsr-1, dmsr-8, dop-2, dop-5, dop-6, drn-1, dyn-1, eat-4, egl-10, egl-2, egl-21, egl-8, exp-2, F10E7.9, F19C6.3, F20D6.8, F21D12.3,
F28E10.1, F32B5.7, F54C9.7, F54G2.1, flp-1, flp-9, fmil-1, frm-3, frm-8, gar-1, gar-2, gbb-1, gbb-2, gfrl-1, glb-24, glb-25, glc-3, glr-5, gnrr-4, gpa-3, gpa-7, gpb-1, gpcp-1, grk-2, H01G02.3,
H10E21.5, hda-4, hif-1, ida-1, ilcr-1, jip-1, jnk-1, K05F1.6, K09E4.4, K09E9.4, kcnl-1, kcnl-3, kin-1, kvs-3, lec-3, lev-10, lgc-39, lgc-56, lin-14, lin-59, lite-1, M02E1.1, M03C11.1, madd-4, marc-5,
mec-1, mfsd-6, mgl-2, mgl-3, mpz-1, nca-2, ncx-4, nep-11, nep-26, nhr-1, nhr-88, nlp-13, nlp-14, nlp-8, npr-18, npr-2, nrsn-1, nrx-1, nssp-70, olrn-1, pde-1, pde-3, pde-4, pdf-1, pdfr-1,
pghm-1, pitp-1, pkc-1, plc-1, pll-1, prhg-1, ptl-1, ptp-3, qui-1, rab-3, rbf-1, rga-6, rgs-6, rimb-1, rpy-1, sbt-1, scd-2, seb-3, sipa-1, slo-1, sma-9, snn-1, snt-3, snt-4, sol-1,
srsy-2, sue-1, sul-2, syd-1, T04C9.1, T12A7.2, T28D6.5, tag-180, tax-6, tba-5, tbc-8, tmc-1, tom-1, tpa-1, trk-1, trp-2, twk-17, twk-2, tyra-3, ubc-17, unc-10, unc-103, unc-104, unc-13, unc-14,
unc-16, unc-17, unc-18, unc-2, unc-26, unc-31, unc-41, unc-51, unc-53, unc-58, unc-7, unc-73, unc-77, unc-79, unc-80, unc-9, VM106R.1, W05H12.1, xbx-5, Y53F4B.12, Y54G2A.26, ZC581.9, zfh-2, zfp-1, zig-5
